FEM1B (Homo sapiens): relations recorded in curated interaction databases

FEM1B interacts with AFAP1L1 (BioGRID) [PMID 33961781]; ALDH1B1 (IntAct/BioGRID) [PMID 26186194, 28514442, 33961781]; APAF1 (HPRD) [PMID 10764728]; ARHGEF10L (BioGRID) [PMID 33961781]; ATP6V1H (BioGRID) [PMID 33961781]; BEX2 (BioGRID) [PMID 33299012]; BPNT1 (IntAct/BioGRID) [PMID 28514442, 33961781]; BSPRY (IntAct/BioGRID) [PMID 28514442, 33961781]; CAMKMT (IntAct/BioGRID) [PMID 26186194, 28514442, 33961781]; CDK5R1 (BioGRID) [PMID 33398170]; CHEK1 (BioGRID) [PMID 19330022]; CNTF (IntAct/BioGRID) [PMID 28514442]; COPS2 (IntAct/BioGRID) [PMID 26186194, 28514442, 33961781]; COPS3 (IntAct/BioGRID) [PMID 26186194, 28514442, 33961781]; COPS4 (BioGRID) [PMID 19295130]; COPS5 (IntAct/BioGRID) [PMID 21145461, 31950832]; COPS6 (IntAct/BioGRID) [PMID 19615732, 21145461, 26186194, 28514442, 33961781]; COPS7B (IntAct/BioGRID) [PMID 28514442, 33961781]; COPS8 (IntAct/BioGRID) [PMID 28514442, 33961781]; COPS9 (BioGRID) [PMID 33961781]; CUL2 (IntAct/BioGRID) [PMID 15601820, 18187417, 21145461, 32941802, 33961781]; CUL4A (BioGRID) [PMID 36688959]; CUL5 (IntAct/BioGRID) [PMID 18187417, 21145461, 28514442, 33961781]; DCUN1D1 (IntAct/BioGRID) [PMID 21145461]; DCUN1D2 (BioGRID) [PMID 33961781].
FEM1B interacts with DEPDC5 (BioGRID) [PMID 32941802]; DLC1 (IntAct/BioGRID) [PMID 28514442, 33961781]; DMWD (BioGRID) [PMID 26186194]; EGLN3 (BioGRID) [PMID 26972000]; ELOB (IntAct/BioGRID) [PMID 15601820, 18187417, 31253590]; ELOC (IntAct/BioGRID) [PMID 15601820, 18187417, 19855191]; EN1 (BioGRID) [PMID 33961781]; EPN3 (IntAct/BioGRID) [PMID 26186194, 28514442, 33961781]; FAS (HPRD) [PMID 10542291]; FLCN (BioGRID) [PMID 32941802]; FNIP1 (BioGRID) [PMID 32941802]; FOXRED2 (IntAct/BioGRID) [PMID 28514442, 33961781]; GAK (IntAct/BioGRID) [PMID 26496610]; GCNT3 (BioGRID) [PMID 33961781]; GIGYF1 (BioGRID) [PMID 33961781]; GLI1 (BioGRID) [PMID 24076122]; GLMN (IntAct/BioGRID) [PMID 28514442, 33961781]; GORASP1 (IntAct/BioGRID) [PMID 28514442, 33961781]; GPS1 (BioGRID) [PMID 33961781]; H2AP (BioGRID) [PMID 33961781]; HEATR3 (BioGRID) [PMID 33961781]; HIF1AN (IntAct/DIP/BioGRID) [PMID 17003112, 26972000]; HNF4A (BIND) [PMID 14988562]; HTT (IntAct) [PMID 23275563]; KATNIP (IntAct) [PMID 26714646].
FEM1B interacts with KIAA0319 (IntAct/BioGRID/HPRD) [PMID 12421765]; KIF2B (IntAct/BioGRID) [PMID 28514442, 33961781]; MAPK8IP1 (IntAct/BioGRID) [PMID 28514442, 33961781]; MVB12B (IntAct/BioGRID) [PMID 26186194, 28514442, 33961781]; NEDD8 (IntAct/BioGRID) [PMID 21145461]; NKX3-1 (BioGRID) [PMID 18816836]; NPRL2 (BioGRID) [PMID 32941802]; NPRL3 (BioGRID) [PMID 32941802]; NUGGC (BioGRID) [PMID 33961781]; ODAD2 (BioGRID) [PMID 33961781]; OLFM2 (IntAct/BioGRID) [PMID 28514442, 33961781]; PAK4 (IntAct/BioGRID) [PMID 32707033]; PDE6B (BioGRID) [PMID 33961781]; PKN3 (BioGRID) [PMID 33961781]; PPM1F (IntAct/BioGRID) [PMID 11559703]; RAB41 (IntAct/BioGRID) [PMID 28514442, 33961781]; RACK1 (BioGRID) [PMID 19855191]; RAD9A (BioGRID) [PMID 19330022]; RASEF (BioGRID) [PMID 33961781]; RBX1 (IntAct/BioGRID) [PMID 15601820, 33504946, 33961781]; RUNX2 (BioGRID) [PMID 33961781]; S100A2 (BioGRID) [PMID 33961781]; S100P (BioGRID) [PMID 33961781]; SENP5 (BioGRID) [PMID 33961781]; SHKBP1 (IntAct/BioGRID) [PMID 28514442, 33961781].
FEM1B interacts with SIRT7 (BioGRID) [PMID 26867678]; SLBP (BioGRID) [PMID 28118078]; SMCR8 (BioGRID) [PMID 33892462]; SMOC1 (BioGRID) [PMID 33961781]; SYCE3 (IntAct/BioGRID) [PMID 28514442, 33961781]; SYT13 (BioGRID) [PMID 33961781]; TAF1 (BIND) [PMID 12808131]; TGFB1 (BioGRID) [PMID 26186194]; TOMM20 (BioGRID) [PMID 33961781]; TOMM22 (IntAct/BioGRID) [PMID 28514442]; TRIM25 (BioGRID) [PMID 29117863]; TRIM44 (IntAct/BioGRID) [PMID 28514442, 33961781]; USP25 (BioGRID) [PMID 28619731]; VIRMA (BioGRID) [PMID 29507755]; WNT3A (IntAct/BioGRID) [PMID 26186194, 28514442, 33961781]; YJEFN3 (BioGRID) [PMID 33961781].
FEM1B is in a complex with CUL2 (IntAct) [PMID 14681455, 15601820, 29779948, 32627813, 33398168]; ELOB (IntAct) [PMID 14681455, 15601820, 29779948, 32627813, 33398168]; ELOC (IntAct) [PMID 14681455, 15601820, 29779948, 32627813, 33398168]; RBX1 (IntAct) [PMID 14681455, 15601820, 29779948, 32627813, 33398168].